Organism: Mus musculus
Source: Gene Ontology annotations
Aspect: biological process
Evidence codes: IDA direct assay; IEA electronic annotation; IMP mutant phenotype; ISO sequence orthology; ISS sequence or structural similarity

Genes annotated directly (5):
- Foxp3 (forkhead box P3): involved in, ISS; IEA; ISO
- Hfe (homeostatic iron regulator): involved in, IEA; ISO
- Slamf1 (signaling lymphocytic activation molecule family member 1): involved in, IDA PMID:11477403
- Smad7 (SMAD family member 7): involved in, IMP (occurs in CD4-positive helper T cell; has input Il17a) PMID:25642768
- Vsir (V-set immunoregulatory receptor): acts upstream of or within, IDA PMID:21383057

Further genes annotated to more specific terms (3):
- Arg1 (arginase, liver)
- Tbx21 (T-box 21)
- Ifnb1 (interferon beta 1, fibroblast)

GO term: negative regulation of T cell cytokine production
Any process that stops, prevents, or reduces the frequency, rate, or extent of T cell cytokine production.
Identifier: GO:0002725
Synonyms: down regulation of T cell cytokine production; down-regulation of T cell cytokine production; downregulation of T cell cytokine production; negative regulation of T lymphocyte cytokine production; negative regulation of T-cell cytokine production; negative regulation of T-lymphocyte cytokine production
Parent terms: is a negative regulation of T cell mediated immunity; is a negative regulation of cytokine production involved in immune response; is a regulation of T cell cytokine production
Regulates: negatively regulates T cell cytokine production
Child terms with annotated genes: negative regulation of T-helper 2 cell cytokine production (3)
